# GOCC_PAM_COMPLEX_TIM23_ASSOCIATED_IMPORT_MOTOR

Organism: Mus musculus
Source: MSigDB 2026.2.Mm, GO cellular component

PAM complex, Tim23 associated import motor

Members (6):
- Grpel2 (GrpE-like 2, mitochondrial)
- Grpel1 (GrpE-like 1, mitochondrial)
- Dnajc15 (DnaJ heat shock protein family (Hsp40) member C15)
- Timm44 (translocase of inner mitochondrial membrane 44)
- Pam16 (presequence translocase-asssociated motor 16)
- Dnajc19 (DnaJ heat shock protein family (Hsp40) member C19)

Exact source: GO:0001405
